Organism: Homo sapiens
Source: TFLink, small-scale evidence

Targets (20):
- CCL2 (C-C motif chemokine ligand 2): inferred by curator [TRRUST]; PMID 16931790, 29087512
- CXCL8 (C-X-C motif chemokine ligand 8): chromatin immunoprecipitation assay, inferred by curator [ReMap, TRRUST]; PMID 16931790, 29087512, 29126285
- DDIT3 (DNA damage inducible transcript 3): chromatin immunoprecipitation assay, inferred by curator [GTRD, TRRUST]; PMID 29087512, 27924024, 17455323
- EDEM2 (ER degradation enhancing alpha-mannosidase like protein 2): chromatin immunoprecipitation assay, inferred by curator [GTRD, ReMap, TRRUST]; PMID 29087512, 29126285, 27924024, 15579471
- ERN1 (endoplasmic reticulum to nucleus signaling 1): chromatin immunoprecipitation assay, inferred by curator [GTRD, ReMap, TRRUST]; PMID 29087512, 20513357, 29126285, 27924024
- ERP29 (endoplasmic reticulum protein 29): chromatin immunoprecipitation assay, inferred by curator [ReMap, TRRUST]; PMID 19265690, 29087512, 29126285
- ESR1 (estrogen receptor 1): inferred by curator [TRRUST]; PMID 29087512, 15882996
- GAD1 (glutamate decarboxylase 1): inferred by curator [TRRUST]; PMID 29087512, 18335162
- HSPA1A (heat shock protein family A (Hsp70) member 1A): chromatin immunoprecipitation assay, inferred by curator [GTRD, TRRUST]; PMID 29087512, 17404501, 27924024
- HSPA5 (heat shock protein family A (Hsp70) member 5): chromatin immunoprecipitation assay, inferred by curator [GTRD, ReMap, TRRUST]; PMID 29126285, 20170659, 14718536, 27924024, 12713871, 29087512
- IL6 (interleukin 6): inferred by curator [TRRUST]; PMID 16931790, 29087512
- NANOS2 (nanos C2HC-type zinc finger 2): inferred by curator [TRRUST]; PMID 20637858, 29087512
- NOS2 (nitric oxide synthase 2): chromatin immunoprecipitation assay, inferred by curator [ReMap, TRRUST]; PMID 20637858, 29087512, 29126285
- NPPB (natriuretic peptide B): chromatin immunoprecipitation assay, inferred by curator [ReMap, TRRUST]; PMID 29087512, 29126285, 20170659
- PRNP (prion protein (Kanno blood group)): chromatin immunoprecipitation assay, inferred by curator [ReMap, TRRUST]; PMID 29087512, 29126285, 23737521
- PTGER4 (prostaglandin E receptor 4): inferred by curator [TRRUST]; PMID 23300802, 29087512
- SOD2 (superoxide dismutase 2): chromatin immunoprecipitation assay, inferred by curator [GTRD, TRRUST]; PMID 29087512, 17192397, 27924024
- VEGFA (vascular endothelial growth factor A): chromatin immunoprecipitation assay, inferred by curator [ReMap, TRRUST]; PMID 29087512, 29126285, 20824063
- WFS1 (wolframin ER transmembrane glycoprotein): chromatin immunoprecipitation assay, inferred by curator [GTRD, ReMap, TRRUST]; PMID 29126285, 29087512, 16539657, 27924024
- ZHX2 (zinc fingers and homeoboxes 2): inferred by curator [TRRUST]; PMID 29087512, 22078940

Transcription factor: XBP1 (X-box binding protein 1)
